# Cytoskeleton Organization (GO:0007010)

Organism: Homo sapiens
Source: Enrichr library GO Biological Process 2026
Set type: genes annotated to a Gene Ontology biological process
Resource: http://www.geneontology.org/

Genes (112):
- KISS1 (KiSS-1 metastasis suppressor)
- KRT25 (keratin 25)
- SEPTIN9 (septin 9)
- STRIP1 (striatin interacting protein 1)
- RAC2 (Rac family small GTPase 2)
- MICAL1 (microtubule associated monooxygenase, calponin and LIM domain containing 1)
- CSPG5 (chondroitin sulfate proteoglycan 5)
- SIPA1L3 (signal induced proliferation associated 1 like 3)
- MAST4 (microtubule associated serine/threonine kinase family member 4)
- CCL11 (C-C motif chemokine ligand 11)
- DIAPH1 (diaphanous related formin 1)
- NEDD9 (neural precursor cell expressed, developmentally down-regulated 9)
- PPP2R3C (protein phosphatase 2 regulatory subunit B''gamma)
- CCL2 (C-C motif chemokine ligand 2)
- NAA25 (N-alpha-acetyltransferase 25, NatB auxiliary subunit)
- PAK4 (p21 (RAC1) activated kinase 4)
- PAK6 (p21 (RAC1) activated kinase 6)
- KRT76 (keratin 76)
- DIAPH3 (diaphanous related formin 3)
- AJUBA (ajuba LIM protein)
- KRT13 (keratin 13)
- TPM1 (tropomyosin 1)
- PRR5 (proline rich 5)
- MLST8 (MTOR associated protein MLST8)
- PCLO (piccolo presynaptic cytomatrix protein)
- BRWD3 (bromodomain and WD repeat domain containing 3)
- TUBD1 (tubulin delta 1)
- PLD2 (phospholipase D2)
- STRIP2 (striatin interacting protein 2)
- CECR2 (CECR2 histone acetyl-lysine reader)
- SEMA6A (semaphorin 6A)
- FGD6 (FYVE, RhoGEF and PH domain containing 6)
- FGD4 (FYVE, RhoGEF and PH domain containing 4)
- MICAL2 (microtubule associated monooxygenase, calponin and LIM domain containing 2)
- KLHL20 (kelch like family member 20)
- MAPKAP1 (MAPK associated protein 1)
- TUBE1 (tubulin epsilon 1)
- PRKCI (protein kinase C iota)
- SEPTIN2 (septin 2)
- PHIP (PHIP subunit of CUL4-Ring ligase complex)
- ARAP3 (ArfGAP with RhoGAP domain, ankyrin repeat and PH domain 3)
- RHOG (ras homolog family member G)
- KRT4 (keratin 4)
- LIMD1 (LIM domain containing 1)
- CCL24 (C-C motif chemokine ligand 24)
- BRWD1 (bromodomain and WD repeat domain containing 1)
- MTOR (mechanistic target of rapamycin kinase)
- ARHGAP10 (Rho GTPase activating protein 10)
- DES (desmin)
- SH3BGRL3 (SH3 domain binding glutamate rich protein like 3)
- RANBP10 (RAN binding protein 10)
- FGD5 (FYVE, RhoGEF and PH domain containing 5)
- KRT16 (keratin 16)
- SNUPN (snurportin 1)
- MICAL3 (microtubule associated monooxygenase, calponin and LIM domain containing 3)
- RHOBTB2 (Rho related BTB domain containing 2)
- SORBS1 (sorbin and SH3 domain containing 1)
- RAC1 (Rac family small GTPase 1)
- MAST3 (microtubule associated serine/threonine kinase 3)
- PACSIN3 (protein kinase C and casein kinase substrate in neurons 3)
- LRCH3 (leucine rich repeats and calponin homology domain containing 3)
- EPB41L3 (erythrocyte membrane protein band 4.1 like 3)
- ARHGAP4 (Rho GTPase activating protein 4)
- SORBS2 (sorbin and SH3 domain containing 2)
- RICTOR (RPTOR independent companion of MTOR complex 2)
- CLASP2 (cytoplasmic linker associated protein 2)
- TNIK (TRAF2 and NCK interacting kinase)
- MAST1 (microtubule associated serine/threonine kinase 1)
- ABI2 (abl interactor 2)
- SEPTIN7 (septin 7)
- DST (dystonin)
- NCKIPSD (NCK interacting protein with SH3 domain)
- MAST2 (microtubule associated serine/threonine kinase 2)
- SH3D19 (SH3 domain containing 19)
- CNTNAP1 (contactin associated protein 1)
- WDPCP (WD repeat containing planar cell polarity effector)
- FGD1 (FYVE, RhoGEF and PH domain containing 1)
- PACSIN1 (protein kinase C and casein kinase substrate in neurons 1)
- THY1 (Thy-1 cell surface antigen)
- MARK1 (microtubule affinity regulating kinase 1)
- APOE (apolipoprotein E)
- PTK2B (protein tyrosine kinase 2 beta)
- TEDC2 (tubulin epsilon and delta complex 2)
- CCL7 (C-C motif chemokine ligand 7)
- SIPA1 (signal-induced proliferation-associated 1)
- DMTN (dematin actin binding protein)
- SEPTIN3 (septin 3)
- PAK5 (p21 (RAC1) activated kinase 5)
- WTIP (WT1 interacting protein)
- RHOBTB1 (Rho related BTB domain containing 1)
- SYNE3 (spectrin repeat containing nuclear envelope family member 3)
- CCL13 (C-C motif chemokine ligand 13)
- CDC42BPB (CDC42 binding protein kinase beta)
- ACTB (actin beta)
- RAC3 (Rac family small GTPase 3)
- BIN1 (bridging integrator 1)
- CNN2 (calponin 2)
- DPYSL2 (dihydropyrimidinase like 2)
- SEPTIN6 (septin 6)
- TEDC1 (tubulin epsilon and delta complex 1)
- CCL3 (C-C motif chemokine ligand 3)
- ANK1 (ankyrin 1)
- MDK (midkine)
- CFAP410 (cilia and flagella associated protein 410)
- FGD2 (FYVE, RhoGEF and PH domain containing 2)
- FGD3 (FYVE, RhoGEF and PH domain containing 3)
- PACSIN2 (protein kinase C and casein kinase substrate in neurons 2)
- OBSL1 (obscurin like cytoskeletal adaptor 1)
- PALLD (palladin, cytoskeletal associated protein)
- RANBP9 (RAN binding protein 9)
- TIMD4 (T cell immunoglobulin and mucin domain containing 4)
- SORBS3 (sorbin and SH3 domain containing 3)
